# ZSCAN22 (zinc finger and SCAN domain containing 22)

Organism: Homo sapiens
Source: ChEA3 tissue library, adipose
Content: genes co-expressed with the factor in samples of this tissue

Co-expressed genes (300):
OPA3, IRGQ, RPL39L, EYA3, SPIRE2, ZDHHC24, MTFMT, XPNPEP3, ADGRV1, RP11-570L14.1, PSPN, MAP3K15, IL40, ZNF774, ZIM3, CTD-2521M24.4, TSPAN10, SH2D3A, SLC27A5, FBXL18, CA5A, RP11-270M14.1, P2RX5-TAX1BP3, SLC28A2, ISG20L2,
HTR1D, PTGES3L, AGMAT, GYG2P1, PEX26, MEIOC, LRAT, ZNF724, ZYG11A, L2HGDH, TERB1, MORN3, ZNF490, ACBD7, ZNF716, TRUB2, LRRC57, DAND5, IMPG2, POLR1G, AP1M1, BCAS4, MCF2L2, STRC, NADSYN1,
RP5-1000K24.2, TMEM52B, NR1I3, FAM227A, CFAP74, SPRYD4, GNG4, SPIB, KCNJ6, OR7D2, PRR19, ZNF556, MOBP, KIAA1958, UTS2B, RP11-566K19.12, RHBG, MAST1, STOML1, KIF6, ZNF843, CTB-134H23.3, PCDH11X, SLC35E3, C12orf43,
FUT8, PIF1, GSG1, KLHL33, RP11-10O17.1, RP4-701O16.5, HRG, ARL10, C2orf81, LRTOMT, AP1S3, PCDHGA6, TBC1D32, NMNAT1, LRRC74B, KCNA7, MYT1L, CEP76, ADAM29, CNKSR3, INGX, FAM221B, NPB, MED9, ZBTB3,
POLR3K, SKA1, GPR82, DNAI4, ZKSCAN3, SLC19A4P, TMEM45A, TMEM105, XYLB, RNFT2, CRX, PCDH11Y, AL356289.1, TCF23, KCTD19, ZNF669, MAB21L3, SLC52A1, NUDT19, TMEM212, BCL2L14, STMND1, MSANTD1, GCNT3, ORAI2,
RPS6P20, SULT2A1, SULT1B1, ADGRD2, TBCCD1, CHRNB4, ATP9B, SFTPB, WDR12, ACTR3B, ASTN2, RP11-169L17.3, LDHBP1, ZNF554, SFXN5, AC110926.4, HAMP, ELMOD1, RP11-231P20.2, FEM1A, HAP1, NEDD4, C4orf36, FTO, OLA1P3,
RASEF, CFAP97D1, PCLAF, EFCAB12, XKR9, CYSLTR1, CFAP54, RDH13, C2CD3, AP5S1, ADAM3A, SLC13A5, TBC1D8B, RP11-624J6.2, RP11-58E21.1, ZSCAN5A, E2F3P2, RNF222, FUT2, NOS2P3, HELB, CPT1C, ZFP42, KLK10, SPC25,
AL023806.1, BLOC1S6, PRR27, ATP1B4, NIBAN3, UQCRHL, EXD1, FSIP2, PDE4C, IYD, PACRGL, CENPL, TONSL, NCMAP, AL049794.1, SLC6A20, PCDHGA8, CTC-479C5.12, AC016712.1, MAS1, AGBL4, ZNF583, RP11-809N15.3, NOS1, CCDC142,
HHLA1, SLC26A8, DSG3, OPHN1, RP11-153M7.3, LRRC37A5P, CYP20A1, MGC2752, KPNA5, TMEM266, AL354828.1, LRRK1, ABHD12B, AP006285.1, AP006285.2, CACNG8, RP11-339B9.1, ZNF365, HMGB1P39, TNFRSF9, HERC2P5, SPATA31A7, HERC2P8, CHST12, SCGB3A2,
ASB3, TMEM182, IGHVII-30-43, ANKRD62, PTK6, HHLA2, DCDC1, IDO2, CCDC150, HTN1, SFT2D2, RP11-526A4.1, LIN28A, AC074019.2, MIPOL1, PGM5P2, SPMIP5, ZNF665, FRK, SLC60A2, CDKL5, PCDHA9, CEACAM22P, SLC5A5, ORC4,
AL354828.2, KLF2P4, RP11-286N22.8, RAB3IP, ACOXL, MORC4, ZNF620, MTCO1P1, TMPRSS11BNL, MTCO1P25, GOLGA6L7, AC012513.4, RP11-153I24.5, CFAP92, BCL2L15, GEMIN6, RP11-209M4.1, OR4A14P, ANKRD13C-DT, ZNF713, ARHGAP22, IZUMO2, NAIF1, RP11-1217F2.9, NDUFV3,
RP11-820K3.3, OR7E94P, LRRC4, SHISA9, TRMT9B, LINC02898, IRGM, CHST9, CYP2B6, ZNF660, BEST1, SLC9A4, LRRC37A9P, ZBTB8A, POU2AF1, RIMS2, RP11-240B13.2, SLCO1A2, SLC12A3, ZC3H11D, CYP4F8, MTND1P10, AC009967.3, KIR3DX1, AGBL1
